# GO1901215 negative regulation of neuron death

Organism: Mus musculus
Source: miEAA, miRWalk GO mature

microRNAs (5):
mmu-miR-142a-3p, mmu-miR-15a-5p, mmu-miR-503-5p, mmu-miR-223-3p, mmu-miR-24-3p
